Set: PMC1716201__F1
Species: Homo sapiens
Database: Harmonizome dataset PFOCR Pathway Figure Associations 2023
Description: Chronic lymphocytic leukemia requires BCL2 to sequester prodeath BIM, explaining sensitivity to BCL2 antagonist ABT-737 (Pathway Figure Optical Character Recognition, )
Study: PMC1716201
Link: https://pfocr.wikipathways.org/figures/PMC1716201__F1.html
Set type: pathway

Genes (8):
BAD, BAX, BCL2, BID, BIK, BMF, HRK, MCL1
